# TIGD6

Organism: Homo sapiens
Source: miEAA, miRTarBase mature

microRNAs (12):
hsa-miR-504-3p hsa-miR-196a-3p hsa-miR-3652 hsa-miR-6499-3p hsa-miR-500b-3p hsa-miR-143-5p hsa-miR-4430 hsa-miR-6879-3p hsa-miR-5698 hsa-miR-122-5p hsa-miR-3135b hsa-miR-3688-5p
